# Decreased Alpha-Beta T Cell Number MP:0012765

Organism: Mus musculus
Source: Enrichr library MGI Mammalian Phenotype Level 4 2024
Set type: genes associated with a phenotype
Resource: http://www.informatics.jax.org/

Genes (18):
- Traf2 (TNF receptor-associated factor 2)
- Ppp3cb (protein phosphatase 3, catalytic subunit, beta isoform)
- Gmds (GDP-mannose 4, 6-dehydratase)
- Nckap1l (NCK associated protein 1 like)
- Themis (thymocyte selection associated)
- Ctsl (cathepsin L)
- Ncf2 (neutrophil cytosolic factor 2)
- Ptprc (protein tyrosine phosphatase receptor type C)
- Rel (Rel proto-oncogene, NFKB subunit)
- Cog6 (component of oligomeric golgi complex 6)
- Rac2 (Rac family small GTPase 2)
- Cd44 (CD44 antigen)
- Ltbr (lymphotoxin B receptor)
- Nup210 (nucleoporin 210)
- CCL21
- Inpp5d (inositol polyphosphate-5-phosphatase D)
- Prkdc (protein kinase, DNA activated, catalytic polypeptide)
- Sik3 (SIK family kinase 3)
